Gene list: abnormal lymph node cell ratio
Species: Mus musculus (genes given as human orthologs)
Database: Harmonizome dataset MPO Gene-Phenotype Associations
Description: deviation from the standard ratios of lymph node cell subpopulations compared to control samples (Mammalian Phenotype Ontology, MP_0008828)
Link: http://www.informatics.jax.org/searches/Phat.cgi?id=MP:0008828
Set type: phenotype
Association: gene-phenotype associations from phenotyping studies of knockout mice
Measurement: association by various assays depending on phenotype

Genes (18):
CBL, CD74, CTLA4, ESR1, FAS, HLA-DQB1, HMOX1, IFNG, LAT, NFKBIZ, NPY1R, RASSF5, SPTA1, TNF, TOM1L2, TRAF1, VAV1, ZAP70
